K-562_cell
Homo sapiens, Enrichr library Jensen TISSUES

Set type: genes or proteins expressed in a tissue or cell type
Resource: http://tissues.jensenlab.org/

Genes (75):
ABCB1, ABL1, AKT1, ALAS2, ANXA5, B3GAT1, BCL11A, BCL2L1, BCL2L11, BCR, CASP3, CASP8, CASP9, CCND1, CD2, CD34, CD8A, CRKL, CYCS, EDRF1, EPO, EPOR, EVPL, FCGR3A, FCGR3B,
GATA1, GATA2, GYPA, GZMB, HBB, HBE1, HBZ, HMBS, HSP90AA1, HSPA4, IFNA1, IFNG, IL15, IL2, ITGA2B, ITGB3, JAK2, JUN, KLF1, KLRC1, KLRD1, MAP2K7, MAPK8, MCL1, MYB,
MYC, NCAM1, NCR1, NCR2, NCR3, NFE4, NPRL3, PARP1, RHCE, RPS5, SPI1, SRC, STAT3, STAT5A, STAT5B, TAL1, TF, TFRC, TNF, TNFSF9, TOP1, TP53, WT1, ZNF16, ZNF266
